FOXJ3 (forkhead box J3)
Homo sapiens, ChEA3 tissue library, ovary

Content: genes co-expressed with the factor in samples of this tissue

Co-expressed genes (300):
RP11-190G13.4, NEURL1B, DIP2C, REXO1L11P, KRT8P18, PPP1R14BP5, SPACA5B, RP11-323I15.2, GOLGA2P1, PTGER4P3, PTGER4P2, MBD2, KRTAP12-2, GLRA2, RPL7P3, HNRNPA1P2, KRTAP5-10, RP5-854E16.2, TUBG1P, CCDC182, BECN2, MYOD1, RP11-108K14.8, CTD-2587H24.1, STIP1P3,
ATP1A2, RP11-104H15.12, ZSWIM6, RPL12P28, SNCB, RPS3AP44, RP11-172C16.4, RP11-404O13.4, RSPH6A, RPA2P3, SIGLEC12, POU5F1P6, NFYC, RP11-335M9.1, RP11-444E17.6, NMNAT1P2, RP11-325K19.6, SLC9A3P3, LLNLF-136C3.1, OR9A3P, IP6K3, KCNH3, OR10Q2P, CEP128, FAM86FP,
RP1-272E8.2, AC007395.4, OR6L1P, RP11-160C18.5, C1QTNF2, RPL29P14, RHOJ, HEATR9, RP11-316E14.2, RP11-74D3.2, EXTL1, DDX11L5, ABLIM2, FOXK2, NAV1, LINGO4, FAM166AP7, CARNS1, THBS3, KRT18P7, H2BC19P, RP3-521E19.3, GUSBP4, CTBP2P7, SEPHS1P6,
ZNF77, SNX29, RP11-142L4.2, LENEP, RP11-93O17.1, HMGB1P14, BTLA, RP1-272E8.1, AQP7P2, ELL, KB-1433G4.1, HSPA7, RORA, CTC-559E9.9, RP11-112N23.1, SKAP1, CBLN3, RP11-492O8.1, RP1-136J15.5, RP11-293K19.1, SPRN, RP5-1057J7.1, MOB3A, ARK2C, PPP2R2D,
RPL23AP23, FBRS, PIP5K1C, SOX8, RP11-290H9.2, MYRFL, ALDH1B1, RP1-228P16.7, PCDHB19P, SMG7, ONECUT1, GAL3ST3, AQP7P3, B3GALT6, RPL5P24, FAM47A, CEBPB, RP11-476J6.1, HOXA6, IMPDH1P10, PNMT, RNF123, MTND1P9, AC103563.4, RP11-420K14.9,
OR7E148P, ACTN4P1, LRCH4, TP53I11, RP11-7F18.1, RPL35P8, B4GALT7, GNA11, RP11-874G11.1, CTD-2574D22.6, USF1P1, MYBPH, GNG3, PDE4D, KB-1183D5.16, ACAP1, GRID2IP, CD247, IGLV10-67, AP2A1, CD2, MAF, AC006466.5, NAA11, RP11-385M4.2,
MSTO2P, MPC1L, NDUFA11, RPS19P6, ESRRB, PLVAP, USP17L8, RP11-244N20.7, RP11-1012A1.7, IL17REL, NPEPL1, CYFIP2, ZMIZ1, MTND4P32, DND1P1, AC129492.1, MIR1199, RAB42P1, TNFSF12, LL22NC03-22A12.12, PACSIN1, SF3A1, YTHDF2P1, CA15P2, ZMYND8,
FGF13, EIF4EBP3, IGLV2-18, BEND3, NELFE, IRAK4, BRWD3, CTD-2616J11.11, WIPF1, GRID1, RP11-357G3.1, FAM50B, ASS1P7, UBR4, KRTAP10-8, IGBP1P1, RPL29P11, FAM151A, SLC4A11, IGLV2-33, TMEM130, OR7E39P, PRSS3P1, DHFR2, DNAL4,
AC006499.2, RP3-393P12.1, SLC2A3P2, RP11-486O13.5, SBNO2, FIS1, CSRNP1, EIF4E2P1, ACE, TMCO6, RAB35, NLGN2, CHRNA1, RP5-1022E24.6, SPDYE2, SAMD11P1, SHANK3, PPEF1, POLR1B, ANKRD24, MANSC1, SEMA6C, SDF2L1, TRAV1-2, GOLGA6L7,
RP11-490G8.1, CIPC, UVSSA, RP11-433A19.2, ASAH2B, SLC35E1, KIF21B, PTDSS2, ABHD17AP5, SIGLEC20P, OR2A20P, PTGDR, MYT1, RP11-452D2.2, ANGPTL8, CHRNB1, HECA, HNRNPA1P76, SMARCA2, CCDC192, ASB17, CHM, KIAA1549, RPL29P7, PHOSPHO1,
AMER1, C1DP3, GAK, SHOX2, CTD-2192J16.24, SIT1, RASL12, METTL13, SPDYE2B, AC097533.1, RPL29P23, FGF9, CC2D1B, IGSF8, FXYD7, LSM14B, RP1-203P18.1, RARA, C20orf144, KCNJ4, SNED1, USP17L10, OR2A9P, RP11-613G13.1, LHPP,
TNRC18P1, OTX1, PGA5, MPEG1, TLK2P1, DRC5, RP1-283E3.4, ANGPTL2, RP11-463C8.4, POGZ, USP17L14P, ACTR1B, AC079753.4, RP11-196G11.1, TMPPE, RP11-46P12.1, CCNJL, HSPB1, DUSP15, SPATA6, RBM47, KNCN, AGGF1P5, ATP1B2, AC245100.1
